Organism: Homo sapiens
Source: Probes & Drugs

Targets (4):
- OXTR (oxytocin receptor): cellular pActivity 7.19
- AVPR1B (arginine vasopressin receptor 1B): cellular pActivity 9.8
- AVPR2 (arginine vasopressin receptor 2): biochemical pActivity 7.0
- AVPR1A (arginine vasopressin receptor 1A): biochemical pActivity 5.42

Compound: D[Leu4,Lys8]VP
